nucleoside binding
Gallus gallus, Gene Ontology annotations

Binding to a nucleoside, a compound consisting of a purine or pyrimidine nitrogenous base linked either to ribose or deoxyribose.

Identifier: GO:0001882
Parent terms: is a carbohydrate derivative binding; is a heterocyclic compound binding
Child terms with annotated genes: purine nucleoside binding (1); ribonucleoside binding (3)
Aspect: molecular function
Evidence codes: IEA electronic annotation

Genes annotated directly (2):
- ACTN4 (actinin, alpha 4): enables, IEA
- CDA (cytidine deaminase): enables, IEA

Further genes annotated to more specific terms (4):
- OARD1 (O-acyl-ADP-ribose deacylase 1)
- POLR1B (polymerase (RNA) I polypeptide B, 128kDa)
- POLR2B (RNA polymerase II subunit B)
- POLR3B (RNA polymerase III subunit B)
